Organism: Mus musculus
Source: RegNetwork

Targets (19):
Fen1, Lig1, Msh2, Msh6, Pcna, Pola1, Pola2, Pold1, Pold2, Pold4, Pole, Pole2, Pou5f1, Prim1, Rfc2, Rfc3, Rfc4, Rfc5, Rpa1

Regulator: Rfc1 (replication factor C (activator 1) 1)
